Organism: Mus musculus
Source: Gene Ontology annotations
Aspect: cellular component
Evidence codes: IEA electronic annotation; ISO sequence orthology

Genes annotated directly (3):
- Arpc2 (actin related protein 2/3 complex, subunit 2): located in, ISO
- Actr3 (ARP3 actin-related protein 3): located in, ISO; IEA
- Ddx6 (DEAD-box helicase 6): located in, ISO; IEA

GO term: concave side of sperm head
The concave part of the late spermatid head or spermatozoon head that forms the ventral portion of the head, particularly in some rodent species.
Identifier: GO:0061830
Parent terms: is a cellular anatomical structure; part of sperm head
